# abnormal branching involved in trachea morphogenesis

Organism: Mus musculus
Source: Mouse Genome Informatics, Mammalian Phenotype annotations of single-gene genotypes

anomaly in the process in which the two main branches of the trachea is generated and organized

Genes whose perturbation gives this phenotype (1):
- Fgf10 (fibroblast growth factor 10): Fgf10<tm1Wss>/Fgf10<tm1Wss> PMID:9784490

Further genes annotated to more specific terms (3):
Rdh10, Fgfr2, Npas3

Identifier: MP:0011025
Parent terms: is a abnormal branching involved in lung morphogenesis; is a abnormal trachea development
Child terms with annotated genes: impaired branching involved in trachea morphogenesis (3)
